negative regulation of transcription of nucleolar large rRNA by RNA polymerase I (GO:1901837)
Homo sapiens, miEAA, GO Annotations indirect mature

microRNAs (47):
- hsa-miR-16-5p
- hsa-miR-365a-5p
- hsa-miR-6840-3p
- hsa-miR-125b-2-3p
- hsa-miR-498-5p
- hsa-miR-875-3p
- hsa-miR-513b-5p
- hsa-miR-6764-5p
- hsa-miR-100-5p
- hsa-let-7b-5p
- hsa-miR-615-3p
- hsa-miR-181a-5p
- hsa-miR-548ac
- hsa-miR-548h-3p
- hsa-miR-548av-3p
- hsa-miR-3199
- hsa-miR-484
- hsa-miR-4261
- hsa-miR-8052
- hsa-miR-548g-3p
- hsa-miR-4726-3p
- hsa-miR-769-5p
- hsa-miR-4777-3p
- hsa-miR-3139
- hsa-miR-4457
- hsa-miR-2355-5p
- hsa-miR-665
- hsa-miR-6778-3p
- hsa-miR-128-3p
- hsa-miR-548z
- hsa-miR-548t-3p
- hsa-miR-1-3p
- hsa-miR-1915-3p
- hsa-miR-641
- hsa-miR-28-5p
- hsa-miR-548ap-3p
- hsa-miR-548aa
- hsa-miR-148b-3p
- hsa-miR-3613-3p
- hsa-miR-708-5p
- hsa-miR-155-5p
- hsa-miR-548bb-3p
- hsa-miR-3617-5p
- hsa-miR-548d-3p
- hsa-miR-4487
- hsa-miR-4279
- hsa-miR-365b-5p
